# negative regulation of osteoclast differentiation

Organism: Bos taurus
Source: Gene Ontology annotations
Aspect: biological process
Evidence codes: IBA biological aspect of ancestor; IEA electronic annotation; ISS sequence or structural similarity

Any process that stops, prevents, or reduces the frequency, rate or extent of osteoclast differentiation.

Genes annotated directly (5):
- CCL3 (chemokine (C-C motif) ligand 3): involved in, ISS
- GPR137 (G protein-coupled receptor 137): involved in, IBA
- GPR137B (G protein-coupled receptor 137B): involved in, IBA
- IL4 (interleukin 4): involved in, ISS
- TMEM178A (transmembrane protein 178A): involved in, IBA; IEA

Genes annotated directly: involved in, IEA (5):
FSTL3, GPR55, LRRC17, STAC2, TCTA

Further genes annotated to more specific terms (2):
- LTF (lactotransferrin)
- FBXW7 (F-box and WD repeat domain containing 7)

Identifier: GO:0045671
Synonyms: down regulation of osteoclast differentiation; down-regulation of osteoclast differentiation; downregulation of osteoclast differentiation
Parent terms: is a negative regulation of myeloid leukocyte differentiation; is a regulation of osteoclast differentiation
Regulates: negatively regulates osteoclast differentiation
Child terms with annotated genes: negative regulation of osteoclast development (2)
